microRNA set: response to L-glutamate (GO:1902065)
Species: Rattus norvegicus
Database: miEAA, GO Annotations indirect mature

microRNAs (9):
- rno-miR-320-3p
- rno-miR-376b-5p
- rno-miR-181a-5p
- rno-miR-124-3p
- rno-miR-10b-5p
- rno-miR-378a-3p
- rno-miR-134-5p
- rno-let-7d-5p
- rno-miR-206-3p
